Metarhizium anisopliae: curated Gene Ontology annotations
Source: UniProt-GOA
Evidence codes: ISS sequence or structural similarity

cell surface (cellular component, GO:0009986)
- Mlac1 (Laccase 1): located in, ISS

extracellular region (cellular component, GO:0005576)
- ssgA (Class I hydrophobin ssgA): located in, ISS

(2E,6E)-farnesyl diphosphate synthase activity (molecular function, GO:0004337)
- dpmaD (Geranylgeranyl pyrophosphate synthase dpmaD): enables, ISS

dimethylallyltranstransferase activity (molecular function, GO:0004161)
- dpmaD: enables, ISS

geranylgeranyl diphosphate synthase activity (molecular function, GO:0004311)
- dpmaD: enables, ISS
